# autosomal recessive nonsyndromic deafness 67

Organism: Drosophila melanogaster
Source: Alliance of Genome Resources disease annotations
Evidence codes: IEA electronic annotation

An autosomal recessive nonsyndromic deafness that is characterized by prelingual onset with severe to profound, stable hearing loss and has material basis in mutation in the LHFPL5 gene on chromosome 6p21.

Associated genes (1):
- Tmhs (Tetraspan membrane protein in hair cell stereocilia): implicated, CEA (Tmhs<P1>) PMID:19102128 | implicated via orthology, IEA based on LHFPL5 (Hsa)

Identifier: DOID:0110518
Synonyms: autosomal recessive deafness 67; AUTOSOMAL RECESSIVE NONSYNDROMIC HEARING LOSS 67; DFNB67; LHFPL5-RELATED CONDITION
Parent terms: is a autosomal recessive nonsyndromic deafness
